microRNA set: POLE2
Species: Homo sapiens
Database: miEAA, miRTarBase mature

microRNAs (1):
- hsa-miR-193b-3p
